Organism: Caenorhabditis elegans
Source: TF2DNA, genes with a predicted binding site upstream (part 3 of 4)

Predicted targets, continued:
Y37E11B.1, F28B12.6, T20D3.6, srw-10, enu-3.1, tasp-1, tmem-218, ceh-31, rpl-36A, kvs-5, C18A3.3, tyr-3, gap-2, C25B8.8, C34B4.5, nish-1, sra-17, srz-54, F18E9.1, slc-17.1, dnj-1, cex-2, srz-91, Y47D7A.11, aly-3,
rsa-2, trap-1, oac-6, C06C6.1, hrg-11.2, Y37E11B.7, clec-144, Y41G9A.10, F07G6.9, cld-1, ZK643.7, smo-1, ccz-1, F09E5.3, T02H6.5, lpd-2, che-1, B0284.3, inx-12, F56D5.6, srh-71, C18A11.6, mel-46, ZK909.6, W07A12.4,
lev-9, srz-31, srh-201, col-176, prx-3, F37A8.1, oac-22, K10C2.7, srz-64, fipr-29, Y51A2D.8, soc-2, srj-19, cfap-36, Y17D7C.6, W03D2.9, F09A5.2, M03B6.1, ostb-1, nhr-96, srx-131, F26D2.15, F47B8.5, K07D4.2, F59G1.4,
swt-1, scm-1, sac-2, C35E7.5, srh-1, gur-3, dnsn-1, atln-2, ZC239.13, daf-22, smvt-1, T23B5.4, C54H2.4, snr-3, srsx-2, F43G6.7, trm-1, dlhd-1, T04C12.7, mdt-9, nssp-60, zig-5, Y70C5C.1, T16G12.7, B0041.8,
daf-15, sas-7, cit-1.1, T04B2.8, K02E7.11, col-69, C01G6.9, svh-1, F35C5.1, inx-20, rer-1, T22B2.1, 21ur-15319, Y11D7A.8, srz-72, selt-1.2, M176.5, Y61A9LA.4, mog-7, Y32G9A.13, K01G12.3, C10G11.8, Y41E3.7, cest-19, F28C1.1,
C44B7.7, shl-1, sod-1, drd-50, sri-4, F56D6.14, C06A5.3, gtf-2F2, B0212.3, xpa-1, sec-24.1, srz-29, repo-1, tni-1, F27C1.13, C15F1.8, mct-5, znf-598, pqn-76, Y38H6C.20, nlt-1, Y116A8A.2, nssp-62, ugt-2, gst-3,
spig-5, clec-60, F46C5.7, ift-81, ZC443.4, F58F9.3, F55G7.4, srsx-33, C16C2.4, T19B10.2, fbxa-19, C18H9.6, rrf-3, fbxb-26, C34F11.2, D1053.3, F57G4.10, F18A1.1, scav-4, bath-46, W08F4.5, Y67A10A.7, lgc-44, oac-35, F18E3.10,
lpin-1, F11A5.5, T19C4.5, pph-5, Y6B3B.7, ugt-53, srw-20, Y37F4.2, srt-35, F13A2.1, srh-104, mca-2, F41G4.5, T09A5.15, srg-69, symk-1, sri-36, col-9, srx-22, fbxc-47, ttr-53, nspb-4, srh-75, C39D10.7, C18A11.3,
chdp-1, ZK218.8, T11G6.5, K02A2.1, sri-67, W09G12.10, C18G1.9, C30G12.2, vap-1, fbxa-75, rps-9, frpr-1, T22F3.2, K01A2.5, clec-13, lipl-3, jmjd-4, Y18D10A.11, T04A11.1, srxa-12, Y43F8B.24, grl-1, lmp-1, ZK1248.19, nssp-15,
irld-6, M01H9.4, ugt-55, ttr-20, pqn-52, T09F5.1, agef-1, Y41E3.461, C16A11.7, F13H8.11, Y38C9B.3, exo-3, T08G5.9, B0554.7, Y69A2AR.16, drr-2, col-90, T25B9.6, C24H11.5, F23A7.5, nhr-267, dmsr-10, nhr-186, Y6E2A.4, srw-83,
srbc-79, skpt-1, gst-28, K12H6.8, skn-1, sex-1, Y20F4.8, Y57G11C.41, E02D9.1, F10A3.11, ZK829.1, unc-13, aman-3, sru-30, sdz-34, clec-255, fbxb-56, lips-11, srh-215, polg-1, M163.10, F59D12.3, sre-14, smut-1, Y39B6A.34,
nhr-257, spch-1, sfxn-5, col-77, lys-7, maf-1, comt-2, srh-128, gtnt-47, tbc-9, Y53G8AR.6, F10D2.12, emb-1, clec-35, bus-10, F58H1.5, nhr-203, F27C1.1, W03F8.4, trpp-8, zmp-6, vab-23, tmed-3, Y39F10A.3, fbxa-95,
clc-7, C25H3.14, nssp-46, myrf-1, srxa-9, msd-1, nhr-8, nep-10, C11D2.7, clec-42, srz-97, hsp-6, F47D12.6, col-122, brap-2, F31B9.2, smoc-1, alh-3, npp-8, nimk-1, fbxb-64, spig-18, T27E7.1, ech-9, kcnl-1,
H31B20.1, srh-239, Y4C6A.1, F54E2.1, F40A3.6, T15B7.1, aex-6, rsp-6, srd-74, sdz-23, C13A2.11, szy-5, unc-44, zmp-4, bath-24, Y51B9A.14, str-180, lmd-5, F39F10.3, T24A6.2, goa-1, acr-6, srh-148, F28B3.10, mfsd-8.3,
clec-11, hpx-2, str-174, F17C11.4, T02H6.4, tag-250, nssp-22, got-1.1, sdz-2, C45G9.2, nhx-5, Y54F10BM.9, vps-26, cpg-7, srab-24, T09F5.20, F13A7.1, Y57G11C.46, Y6B3B.1, sth-1, ctl-1, Y40H7A.9, C50F4.6, T21D12.12, lgc-50,
H40L08.3, M01E5.4, W02B12.16, parp-2, C50A2.3, srw-55, vav-1, F01F1.14, Y52E8A.1, misc-1, hlh-28, C55B6.1, ZK430.5, cest-6, bec-1, R05H5.4, hlh-14, fbxa-80, fkb-7, Y54G2A.38, nccd-1, gcy-4, cyp-33E2, C48B6.4, glct-4,
unc-54, F14H8.8, sra-36, sto-1, R07A4.4, Y47H9A.1, unk-1, C03H5.7, pigt-1, cyb-1, srx-73, C17H12.6, F46A8.4, C34F6.11, Y57G7A.5, sulp-4, srz-100, Y50D4C.6, fbxa-135, F18A11.5, mcm-7, T28C6.11, T26E4.3, nduf-9, F44A6.4,
inx-22, Y13C8A.1, Y48G10A.1, hum-4, mrpl-44, F49E8.6, ZK697.3, K10B4.1, Y53F4B.24, H21P03.10, slc-17.7, clc-26, C32E8.4, fbxa-63, B0454.26, emc-5, E04F6.4, Y110A2AL.1, fecl-1, C53D6.11, clp-1, ced-3, Y47D3B.3, prx-12, srsx-14,
W09C2.9, dmsr-14, Y51H7C.10, zig-3, Y51B9A.5, tag-18, srh-33, F15G9.3, str-158, C25F9.2, chtb-3, rbm-39, B0025.5, cpt-6, aat-6, ptp-8, F36A2.11, mltn-5, ZC513.2, eef-1G, toca-1, gpa-1, cest-28, T23G4.127, ZC373.5,
aff-1, str-267, nfya-2, srbc-45, rmh-2, F56A6.5, M04C9.4, Y52B11A.10, tbg-1, gpd-1, rnh-1.3, F27C8.3, tbx-41, C55A6.7, C53A5.9, srg-55, F02D8.9, ZK1320.2, B0303.4, srh-38, F35B12.10, srt-49, swsn-6, F10C1.8, F27E5.8,
F28B3.1, T27A3.8, srw-67, srv-3, nlp-19, intk-1, C31H2.14, C01F1.5, snai-1, C18A3.10, wve-1, mau-2, F46F11.1, F35G2.1, fbxa-200, gtf-2H5, tcer-1, C31B8.12, prde-1, 21ur-14945, F25E5.16, R03E9.2, col-167, cylc-1, F55G11.2,
pes-23, col-97, M70.3, C03B1.2, mpst-1, smim-14, F49D11.7, lrp-2, gld-1, gln-6, nhr-152, C25E10.13, srz-85, F13A7.12, nspe-5, mec-8, nhr-140, bris-1, trap-4, him-14, R07B1.7, ttr-52, T24F1.4, srz-19, F11C7.2,
scl-14, F53B1.3, C02G6.3, vps-8, glr-3, T23F6.3, F59A3.2, srbc-54, nhr-290, C28F5.1, lap-2, folt-2, srh-186, ztf-3, fbxb-93, C46E10.1, lcmt-1, let-355, srt-33, irk-3, K08D8.12, cul-2, oac-5, sra-3, Y46H3C.7,
T13G4.1, nssp-30, Y105C5A.1, F54D12.7, col-103, pqn-73, lact-9, T25B2.3, D1086.8, C24H12.1, F26C11.3, uba-1, evl-14, C23F12.3, cdt-1, Y53C10A.6, D1022.4, clec-39, srw-76, aat-7, tag-234, F10C2.5, W03C9.1, ceh-30, cyp-31A2,
K10H10.5, T24E12.2, F17C11.13, srh-266, F02D8.1, cox-11, srt-74, sra-10, cest-5.1, fat-3, sru-12, rbm-17, T04A11.5, zhit-1, C29G2.6, srx-86, reps-1, taf-6.2, R107.2, ncs-4, F55D10.4, pgp-8, Y32G9A.12, clec-173, C26B2.8,
R02D5.8, Y38H6C.21, prx-1, srbc-22, eif-2Balpha, marc-1, W06D11.1, add-1, B0432.8, sfxn-1.5, stip-1, gfm-1, srlf-12, jnk-1, W04C9.2, sec-15, F22H10.3, C30F12.2, Y15E3A.5, F15B9.11, sod-3, F59A7.8, algn-8, Y54G2A.19, D2023.4,
tbb-4, srx-54, Y73B6BL.23, maph-1.3, coq-6, elf-1, Y105C5B.5, F10E9.11, srx-92, K02D10.2, arrd-23, txt-5, rbm-26, T04C12.1, Y45G5AM.5, Y26D4A.17, F48F7.3, M28.2, str-170, T26C12.3, W03C9.8, B0244.4, nstp-10, W04G5.8, Y46H3A.4,
math-47, dyf-7, ztf-17, Y69A2AR.12, F36D1.8, tab-1, srlf-2, H12D21.11, madf-10, C05C12.5, K01A2.9, unc-5, ZK1320.7, T14B4.5, Y46G5A.28, arl-3, R11H6.2, irld-14, Y45G5AM.6, rpl-4, aars-1, F08H9.2, str-90, ZK858.5, F10D11.6,
T22F7.4, F25H2.7, pssy-2, F59A6.12, scl-12, Y73B6A.6, Y73B3A.18, tag-151, srw-53, jac-1, mec-7, W06H8.4, znfx-1, ZC443.3, aakg-3, irld-62, gpa-5, pabp-2, F26F2.10, H31B20.2, K01D12.5, nucb-1, C14H10.3, T24A6.16, ceh-75,
phat-8, Y13C8A.4, Y59H11AM.4, Y22D7AL.15, pals-11, D1069.3, F35C11.4, qars-1, Y25C1A.14, acbp-3, F35C11.7, Y37D8A.26, soc-1, B0001.7, K05G3.2, R09D1.13, grh-1, K01A12.2, Y49E10.16, F44D12.8, C01G6.4, srh-245, F13A2.9, C27A2.7, nol-16,
wdr-62, pbs-2, C17E4.1, Y116A8A.7, Y17G7B.22, best-22, C50F2.1, M03A1.8, str-165, cgh-1, wac-1.1, Y24D9A.6, snx-3, seb-3, Y69E1A.8, nhr-109, C18D4.4, T14G12.6, crml-1, ndub-10, T24A6.1, C06A5.10, chil-11, Y53G8AM.6, spp-5,
ccep-290, F46A8.6, ddp-1, ZK863.1, nhr-137, sptl-1, hsf-1, srh-70, taf-10, cyp-32B1, exp-2, trpa-1, asm-1, ZK512.8, F14D7.2, K02D10.1, C14E2.5, dmd-9, Y39A3A.2, col-184, arl-8, Y50E8A.1, C05C12.6, Y43B11AL.1, ulp-1,
fbxl-4, Y45F10B.12, C47E8.3, F19B10.5, ZC395.11, csc-1, skr-18, lgc-15, lgc-24, K07E8.1, ZK154.4, F28F9.3, umps-1, cdh-1, ajm-1, gphr-1, K09H11.6, srh-154, ttr-40, H20J04.4, fbxa-134, clec-153, blos-8, affl-2, C09F5.3,
C45G9.8, efsc-1, ppk-3, asp-7, C12D8.21, B0495.9, 21ur-13999, spon-1, AH9.4, clec-24, F54D8.6, fbxa-28, fat-1, prp-9, C56G2.15, spe-27, F59B2.3, mrps-25, mrps-35, nsph-3.2, hmg-3, kin-31, C09G12.17, ZK899.7, suex-2,
Y106G6H.16, eif-2alpha, hsp-16.48, lgc-34, Y43F8B.7, depd-5, vti-1, Y105C5A.26, fubl-1, atp-3, ehbp-1, T26F2.1, hpo-7, sru-44, ocr-2, gtnt-20, srh-80, srh-216, F41C6.6, F26F2.9, cdf-2, C12D12.4, ceh-91, ace-3, gst-22,
F56H9.2, srg-66, cid-1, srd-28, C45B2.6, F23H12.3, M162.5, snt-7, sre-16, T08H10.3, cutl-29, sru-6, taf-9, T27E4.5, nmat-1, ZK1307.1, F27D9.7, nduf-5, nhr-275, R09E10.5, T07A5.1, F08A7.1, F14H12.7, Y74C10AL.2, cyp-35A1,
Y75D11A.6, K10D11.7, R07B1.5, B0238.9, ncs-6, Y40B10B.1, nuo-6, C38H2.3, F21H12.3, F54E4.3, cul-5, gpx-3, Y9C9A.16, prg-2, F08A8.8, R01H2.4, F10G2.7, Y40H7A.2, ncbp-1, C29A12.1, pbo-1, T25B9.8, sru-47, eif-2D, ZK484.7,
lys-1, T10B11.4, ZK131.11, Y64G10A.1, F36H2.6, pry-1, sft-4, M199.134, C16C4.17, aprt-1, F12F6.1, F52H2.15, E02H4.8, ZK742.6, bli-2, cdr-4, mrps-22, frm-8, srx-13, K09D9.1, cysl-4, B0564.6, lmtr-3, cnc-10, cutl-3,
ubh-1, ctl-2, gcn-2, F21D5.6, C08H9.15, F40H6.6, nhr-92, viro-2, dpy-19, Y6G8.14, sqr-1, C17D12.9, sre-33, C31B8.2, set-22, Y27F2A.11, lbp-9, Y51H4A.937, F54F7.2, Y71G12B.17, F07B7.1, chil-5, M01E5.2, F44A6.3, lys-4,
str-183, C27F2.9, F36H12.5, Y57E12B.1, clec-156, sosi-1, F19C7.8, rnp-9, slcf-2, C35D10.1, shw-1, T20F5.7, C07D8.5, R74.7, col-71, dct-11, F57G4.1, srh-290, C13A2.12, math-6, pamn-1, fbxl-3, B0035.3, Y69A2AR.23, Y37D8A.3,
ZK1290.10, F38C2.1, Y92H12BL.1, mgl-1, wars-1, W07A12.8, ftr-1, pals-4, anat-1, T19A6.4, C48D1.1, C50D2.1, C52E4.12, C16B8.4, gst-17, ZK938.10, trpl-3, marc-2, ZK896.4, fbxb-59, D1086.3, spp-16, srd-5, pap-2, fbxa-41,
rbpl-1, cdh-4, twk-2, T23B7.2, cht-5, C15B12.1, K07A12.1, chd-1, F37C4.5, cri-3, B0228.6, mut-15, tbc-1, F10E9.5, F28B1.4, gst-33, srh-300, F11C1.10, cash-1, pqn-70, cyp-37B1, nmat-2, C53B7.3, fbxa-44, gpa-18,
spp-20, F44D12.2, C52E2.4, osm-5, ZC250.2, igcm-3, F40G12.6, Y73B6BL.44, snu-23, ZK1098.11, mpc-1, rom-3, C18E3.1, F55C9.5, tyra-2, dod-20, fbxb-99, npp-24, W09D10.4, phat-7, srx-128, ZK673.5, cof-2, F02H6.2, fli-1,
srt-53, glf-1, srg-33, srg-44, srw-9, nhr-246, T28A11.5, srbc-61, R13A1.1, col-142, F53C3.4, imph-1, R186.3, maph-1.1, F02E9.7, F44D12.16, nep-24, scav-3, srt-37, ZK757.1, VB0395L.1, npr-8, ZK792.4, F08F3.1, thoc-1,
nas-32, F07B10.7, slc-25A21, faxc-1, Y37D8A.8, gtnt-35, Y49E10.4, tag-123, gro-1, elt-2, T01G6.1, gtnt-19, Y71F9AL.7, sru-21, fmo-3, flcn-1, swt-2, sem-4, dlc-5, C55C3.1, ceh-88, daf-36, T24H7.8, coh-4, F20G2.2,
F17B5.4, cest-16, nmur-3, F35H10.5, Y71F9B.6, K07B1.8, romo-1, puf-8, M02E1.1, clc-20, ZK783.6, F58E6.6, F35D2.2, Y73C8B.1, chil-25, F02E9.1, R07G3.8, srv-34, fbxc-10, F41C3.8, F27B3.5, sfxn-2, thoc-2, B0361.9, K02D10.3,
hmg-4, T25G12.1, lgc-39, F55F10.3, atg-10, hda-11, ZK673.11, F58E6.13, alx-1, tomm-70, C55A6.1, ugt-8, C50H2.4, hlh-29, srz-42, C49A9.5, xnp-1, nhr-253, C25F6.6, cdd-1, frpr-2, ttr-5, pkc-1, EEED8.2, gcy-28,
exc-12, Y110A7A.21, C16D9.5, pha-2, C40A11.7, D1025.11, F40A3.7, F08D12.4, clec-233, ZC204.6, C27B7.7, F57A10.2, F21G4.3, atat-2, irld-51, Y19D10B.1, lotr-1, mex-6, lam-3, Y71F9B.9, ttr-21, srg-31, pepm-1, F43G9.13, rnf-121,
cebp-2, C18H7.6, str-250, nex-1, W03C9.2, F56A4.6, lpl-1, K11H3.5, crp-1, F59A1.13, trp-4, F58F9.10, col-151, tag-209, fer-1, sre-13, K06B4.15, nekl-2, ebax-1, ZC443.7, 21ur-11429, clec-27, pqn-20, T08D2.5, T26H8.5,
F11D5.5, F54B11.11, wdr-37, C07G3.10, gly-7, rbg-3, baz-2, F10E9.3, hlb-1, rund-1, T20F5.4, nas-18, fkh-4, R11D1.13, 6R55.2, F55G7.5, srh-39, srh-102, str-144, Y41C4A.21, F37H8.7, dlgr-1, F59D12.2, gda-1, fnta-1,
F49D11.10, W05B2.7, sun-1, ttc-36, gly-8, calm-1, strt-10, K06H7.7, tbx-42, mlst-8, F27C1.11, C05E11.6, W02D3.4, srh-17, nhr-122, ZK637.4, srxa-18, R74.2, R10H10.7, rrc-1, fbxb-67, W08F4.7, srxa-8, Y48A6C.4, srh-31,
urm-1, sav-1, clu-1, F46G10.4, lact-8, K09H11.15, msp-32, ucr-2.3, Y43D4A.3, K07D4.6, W04C9.6, esyt-2, K09C6.8, Y51A2A.5, jmjd-1.2, C24A3.4, ima-1, math-15, odr-8, T09B9.3, pugs-2, F49E11.2, faxc-2, gtnt-58, ppgn-1,
F55A11.4, edc-4, ZK1240.6, C35A5.3, srxa-1, Y54G11A.14, F19B10.13, chil-15, srh-24, F30F8.9, F14H3.14, rho-1, C53B4.3, T10H4.4, zhp-3, C14C6.3, hlh-15, C50E3.7, T14B4.9, C09E7.5, zig-6, gpx-6, R06A10.5, fbxa-30, T25B9.12,
F21A9.2, best-1, F31D5.6, acs-14, dhs-28, myo-1, gpa-11, fbl-1, hrpk-2, gtbp-1, nhr-161, chil-18, gba-4, K11H3.8, F45F2.9, sld-2, F44A2.3, crn-1, mpst-4, F28H6.8, smg-3, Y55F3BR.11, Y45G12C.11, zig-7, C16C10.4,
gldi-3, F44B9.10, Y54E10A.10, srx-113, unc-7, H04M03.3, sri-19, ndx-7, clic-1, R02F11.3, T12B5.15, prk-1, ZK1307.9, W06G6.11, C26F1.3, marb-1, sqv-8, sto-2, nbs-1, T19C3.5, nsy-4, nipa-1, tag-321, npr-31, F59E12.1,
C02F5.13, C38H2.2, srh-52, C08B6.10, enu-3.6, T16G1.5, C32B5.15, bag-1, F32D8.5, C47E12.12, cec-3, F49E12.10, cutl-6, polq-1, srab-1, ins-12, Y73E7A.3, ivph-3, T24C12.4, C14H10.2, F57G9.3, F43C11.7, ced-9, B0250.8, chd-3,
npr-41, B0285.3, C25F9.8, H05L14.2, W01D2.3, F38A5.8, snf-5, T08G3.11, C26E6.12, C24G6.8, dsl-7, C32D5.14, gtnt-57, ZK218.5, K07H8.7, ZC518.4, irld-22, F47B8.2, Y75B12A.2, pak-1, C36B7.4, T06D8.9, hsp-90, srh-57, F46A9.2,
sor-1, C52D10.1, C17B7.12, ppat-1, nlp-71, B0462.5, F53F8.3, Y71G12A.4, mrpl-36, srh-243, B0334.20, prp-40, C34B4.4, pde-3, otpl-4, bath-26, M199.9, cyc-2.2, T08B6.1, pbs-4, CD4.1, C34E11.2, unc-75, F47B8.1, fbxa-116,
grd-14, mdt-19, F59H6.14, hhat-2, F13E9.11, Y54G2A.21, R05G6.4, F11A5.9, zyg-1, cyn-8, ogdh-1, haf-2, Y105E8A.29, T20B6.2, tsp-11, B0261.9, puf-9, dhhc-11, lgc-22, R07A4.2, F26D2.16, math-23, K10H10.9, damt-1, C31C9.6,
ins-8, ric-19, F57B1.6, F39C12.1, clec-257, clec-88, lin-35, F53B2.1, nspg-10, Y119C1B.3, C48E7.7, sygl-1, F36A4.1, spig-11, F44D12.19, sax-3, txt-18, plk-3, mrps-14, K02F3.12, fbxa-11, M01B2.13, rgs-5, F57B1.9, sol-2,
T20D4.4, D2023.3, grl-2, dmsr-5, cri-1, Y119C1B.10, M28.9, F56H6.2, mrpl-4, T10G3.3, ctf-4, otpl-1, sedl-1, Y39G8C.2, sra-21, T04C12.11, fkb-6, iff-1, C06B3.1, arx-5, T15B12.1, srbc-11, klp-19, CC8.1, F14H3.9,
Y43E12A.2, aldo-2, str-61, F35F10.5, T05C12.4, C09G1.3, F15H10.5, srbc-41, blos-2, H14N18.4, T13C2.7, klp-4, C18H7.14, kle-2, srd-75, F54C1.8, F40E3.6, F17C11.11, C34D4.2, ZK1307.4, vhl-1, scpl-1, VZK822L.2, F35F10.14, F28A10.2,
F43C1.5, clec-12, F14D2.8, Y9C9A.13, srz-60, T11F8.1, adr-1, C26E1.2, srd-20, acn-1, Y53G8AR.8, srd-15, C06B3.16, ZK892.3, Y6D1A.1, C06A5.2, lron-3, F40F9.3, nhr-116, ints-9, F28A10.7, ugt-41, C34B2.9, T23E1.3, arp-11,
T20D4.8, scc-3, mff-2, srn-1, pho-6, dmsr-15, nstp-4, K02F6.6, T06C12.9, rps-14, srv-10, F17B5.1, C16C8.20, T01D1.8, nlp-43, tmem-39, let-754, C03A3.2, C24D10.5, ZC262.4, Y105C5B.1418, skpo-2, srz-102, F21A3.11, F39E9.7,
F10G8.9, C33F10.4, F07E5.5, mrps-2, B0218.5, clec-51, nit-1, ncbp-2, F53G12.8, C37A2.8, lron-5, srpa-72, ctl-3, F54H5.3, acl-5, mlc-4, T07F10.3, bicd-1, F17E9.5, pid-5, B0524.2, srz-3, Y105C5A.508, sop-3, wrk-1,
sulp-3, gyg-1, decr-1.3, dct-15, F55F8.8, M01F1.8, Y5H2A.1, srw-33, Y54F10BM.13, lin-29, F07A11.1, trx-3, gldi-8, msh-2, nsph-4.1, clec-116, T11B7.1, srz-37, C48B4.7, C53D6.10, pas-6, F21D12.2, srw-141, F46F11.7, T26E4.10,
F43E12.1, M57.1, D1053.4, sek-3, cdk-12, vha-11, glh-2, W10G11.2, nssp-14, ZK795.2, C17C3.24, F54E4.4, F35E8.13, pqbp-1.1, T28F12.1, Y38H6C.15, nlp-32, rae-1, coq-2, chil-21, F47B10.8, ZK1240.4, mrps-18B, mxl-1, icap-1,
T22A3.6, nhr-129, secs-1, Y75B8A.19, thn-5, gale-1, srsy-2, W04E12.3, F46G10.2, fbxc-44, Y18D10A.26, tsp-14, hlh-2, D1044.7, srh-231, C15B12.8, emb-8, sre-43, clec-214, rog-1, C46H11.6, E04A4.3, K06B4.4, C11G6.2, acdh-4,
srh-44, lips-8, Y39A1A.16, F14F9.5, ubr-5, cyy-1, srh-30, srw-39, natc-3, dmsr-9, F23F12.13, dnj-18, F58D2.4, oac-7, atm-1, srw-40, T02B11.9, memi-1, F01D5.6, gtnt-11, F37A8.5, srd-69, 21ur-12508, snn-1, math-29,
T14G11.1, F39H2.3, K01A12.4, F40G12.11, srab-2, Y92H12BL.4, rhy-1, uggt-1, srh-88, pcp-5, F19G12.9, moc-6, stdh-2, C27A7.9, srv-31, glb-16, C37H5.5, cyp-13A1, T01D3.6, F15H10.8, mlck-1, F55C5.10, nkb-1, snt-2, rnf-1,
C04H5.1, ZK783.3, Y66D12A.6, F53B3.6, fbxa-199, nssp-91, idh-1, atg-7, gcst-1, clec-162, ZK563.2, M28.4, slc-36.5, F13C5.3, rfl-1, bre-1, nlp-25, rps-15, F15B9.10, cap-1, srh-67, Y57G7A.1, fbxa-6, srw-84, C28D4.7,
ckr-2, sru-4, C08G9.1, spr-2, R10E8.8, pcp-2, cyp-35D1, F41H10.3, M117.4, mfap-1, npr-38, T23D8.3, csp-2, srx-21, srg-51, str-143, C16D9.8, srx-8, F31E8.5, srw-16, C06A1.3, ben-1, zipt-1, erfa-1, nduf-11,
rskn-2, srz-32, C52B11.4, Y66D12A.30, R119.5, T04A11.2, tsp-8, K09H11.9, B0244.15, fbxa-56, pyt-1, M04F3.2, gcc-2, F46A8.5, fbxa-166, fbxa-114, irld-11, Y48G9A.12, larp-1, pac-1, vps-36, tag-280, unc-49, T01C8.2, F59A6.4,
srbc-77, T24H10.4, F16G10.6, C32D5.4, C07D10.1, F23B12.4, tlf-1, irld-26, R186.8, srxa-6, hpd-1, ebp-1, spp-18, fip-6, E01G4.3, F23D12.4, 21ur-15540, Y73B3A.16, prx-5, tli-1, tiar-2, ZK154.5, mrpl-55, lin-10, T21C9.9,
fbxb-85, fkh-3, pqn-79, C49C3.15, mab-5, srz-13, K08H2.10, pho-13, ril-2, unc-57, ubc-22, T05C12.15, lmtr-5, cyp-13A5, Y57A10B.2, let-756, K11H12.4, nhr-54, ccdc-12, K09C8.9, prkl-1, K04B12.2, R11D1.2, W02H5.10, F44G4.3,
nhr-47, T22B7.8, T24C4.3, nspg-7.1, dmsr-13, nuo-2, W10G11.19, pix-1, Y40H7A.4, F29B9.12, best-17, ZC53.2, K11H12.8, spe-21, txt-12, srlf-32, F46F5.15, lgc-52, thn-4, C04C3.9, F18G5.5, nspe-2, hil-6, pycr-4, ceh-100,
C07H6.9, C29H12.6, osp-1, C09G1.2, ptr-1, C07G1.6, tbcb-1, C54G4.3, sbds-1, M163.11, F36D1.9, K02E11.10, B0228.1, Y38H6C.24, Y71H2B.2, H20J04.9, ndub-5, B0280.9, F55F1.2, him-18, disl-2, pals-17, cct-4, irx-1, ZK899.2,
egg-2, Y9D1A.2, nst-1, chpf-2, fubl-4, F35A5.2, nspg-14, hcp-1, C50F4.10, F56A11.4, F14B6.3, T22D1.17, C44B12.6, srb-16, Y39F10A.2, F41E6.12, Y57G11C.48, kcmf-1, viln-1, srx-10, F16B3.2, F13H6.4, gnrr-3, C30E1.2, nhr-115,
fbxc-26, T09D3.3, ZK154.6, mig-39, Y72A10A.1, gnrr-4, trd-1, nhr-229, T09F3.4, Y75B12B.11, acbp-6, sru-22, gst-21, nol-58, tbc-6, F41D3.8, pqn-57, mif-3, F46G11.4, F16B12.6, M05D6.5, nlp-3, F30A10.9, sor-3, F47G9.6,
F49E10.4, F13E9.16, C25D7.5, R02E4.3, clk-2, T27D12.6, W03G9.10, parg-1, lipl-8, irld-40, T01B7.13, F02H6.4, mjl-1, sdz-1, ugt-10, Y47G6A.5, ZK1321.4, M199.7, mihp-2, mrp-4, F48E3.2, gbh-2, snb-6, srw-82, T16G1.2,
F30A10.14, C29E4.12, F36A2.3, dhhc-12, ZC434.8, nhr-179, C39B5.2, pqn-67, T22F7.1, Y46H3D.8, F32D8.13, zip-6, fbxa-103, mltn-3, eipr-1, ZK673.2, hpo-31, T24A6.7, rgl-1, nhr-32, C01B7.7, Y71F9B.14, srv-30, osg-1, F25B4.8,
dhhc-2, fbxa-168, F10D11.2, haao-1, sul-1, asp-16, him-1, F52E1.3, slc-28.1, let-23, Y62H9A.11, D1046.16, F20E11.17, T06F4.3, math-30, elt-3, T06C12.14, rabr-2, W02D7.12, Y7A5A.7, sre-36, nhr-30, Y67D8B.1, C29F9.8, spr-4,
srx-38, Y40C7B.4, twk-37, W06A7.4, oac-24, 21ur-181, C34E10.10, R04B5.5, rin-1, R10A10.1, ZC239.14, C32A9.1, mltn-7, orc-2, cyp-37A1, dhhc-4, ZK616.5, F26B1.5, gpa-2, C10C5.3, srh-45, lgc-30, C30G4.2, acr-10, ift-74,
W06H8.2, Y51A2B.9, lin-28, Y92H12BR.2, gei-4, R03G8.1, srx-129, psa-3, rsks-1, F58G1.2, fbxa-170, str-221, str-151, pinn-1, lido-14, E03H4.3, T08G5.15, chil-1, chil-12, rbm-12, daf-10, nas-33, famk-1, Y51H7C.8, R53.8,
T02G5.7, K03B8.11, del-10, R10D12.8, ZK678.3, mdt-22, ltah-1.1, C16D9.6, C10A4.13, col-121, ceh-16, srh-147, H12I19.116, osta-2, E02H9.2, gst-6, C18D4.3, C54D10.3, str-18, col-76, rpl-8, H06I04.5, acp-7, pdpr-1, K02G10.15,
T13B5.9, fbxb-39, C55A1.11, K06B9.2, nuo-1, T14B4.1, grsp-2, C24B5.4, npr-28, sri-48, srh-111, Y2H9A.6, mpz-3, F58F9.4, C43E11.9, F58A6.2, sqst-1, F59C6.16, elpc-1, fipr-6, srz-16, F36H9.4, dpy-27, F33G12.3, fbxa-189,
dap-3, mekk-3, srt-6, fbxc-8, T24E12.12, frpr-21, htas-1, alh-10, F17E9.15, str-172, clec-146, K03H6.4, nas-8, daf-42, Y27F2A.9, Y62F5A.9, K09C8.2, B0244.9, ZC190.10, R13D11.1, anoh-1, ckb-4, str-214, K10D11.6, T03F6.6,
nhr-61, nhx-8, dnj-16, npl-4.2, ekl-5, phat-3, Y71F9AL.2, K12B6.8, pals-24, W08E12.5, M01G12.6, F45G2.7, rbr-2, F46F5.8, R02D3.8, tin-9.1, C55B7.3, dnj-30, F53H8.3, F59A7.2, Y43F8C.18, F19C7.3, col-135, Y48B6A.13, coa-3,
ZC53.4, wht-2, bop-1, ZC247.1, C15C6.3, mpz-6, R10E8.6, str-71, galt-1, twk-39, C09E7.10, nhr-89, syx-3, F55F10.1, lact-2, F22B7.1, F26B1.1, K10B4.3, mff-1, W06E11.1, ttr-23, cysl-1, F42C5.3, inpp-1, srh-295,
irk-2, srd-41, Y4C6A.4, twk-12, str-81, R31.2, pqn-22, haf-1, T19H5.7, T04A6.1, K03H9.3, oac-45, oac-23, T15B7.14, B0464.9, twk-13, Y66H1A.5, srbc-33, fbxb-115, irg-6, srz-105, srw-3, cst-2, sec-5, T06F4.1,
elt-1, C06E1.9, Y57G11C.31, wbp-2, Y37H2A.13, R10E12.2, Y48E1C.4, F16G10.7, ins-39, lmn-1, str-45, ndg-4, Y38F2AL.12, fdgt-2, T04A8.7, clec-22, pfd-5, dhrs-4, pfkb-1.2, K06H7.8, C54G4.9, F59B2.8, abl-1, gtnt-7, pgp-3,
T12F5.2, D1007.3, vglu-3, C05E4.7, srh-115, B0207.9, K09C8.8, moc-3, sdz-5, Y48G8AL.12, M05D6.1, gsr-1, pgp-14, C13G3.1, H10E21.1, F59F5.5, acs-15, rab-33, F11A10.6, F11E6.9, srg-59, C47C12.2, B0244.6, F34H10.2, C34D4.3,
tbc-8, C17G1.14, mrpl-58, coa-5, Y37A1A.3, nhr-215, F37C4.7, noca-2, kin-2, sdz-18, hach-1, F57C12.2, R12B2.2, egl-43, lgc-9, F46F5.11, F53A9.3, srab-20, sas-1, unc-108, spi-3, kgb-1, Y38F1A.1, rpn-6.1, hacl-1,
cya-2, C38D9.8, idpp-8, Y59E9AL.36, hil-8, srh-125, sgo-1, rpt-3, srbc-3, C33E10.5, srd-30, Y17D7B.4, nlp-89, skr-16, col-53, nhr-99, nhr-175, K09C4.4, flp-2, ZK1055.5, F13H8.6, hsd-2, K11D9.3, ttbk-2.1, pals-25,
fbxa-185, C05G5.1, C34C6.3, nlp-50, inx-15, R12E2.6, ddr-1, tmbi-4, T20D4.11, T23G11.7, lin-7, C34F11.5, ent-1, F13A2.6, hda-6, lgc-32, eat-5, clec-229, srg-61, W03D8.3, C33F10.1, F10G7.10, Y75B8A.39, C44E4.5, glrx-3,
dolk-1, qns-1, C56G2.9, nol-10, F59E12.3, F16G10.9, srtx-1, srt-5, aakb-1, C03H12.1, sfxn-1.4, Y71G12B.35, cyp-42A1, nucl-1, plp-1, T26C12.1, hmg-20, C36B7.8, C35E7.6, Y37F4.5, dbr-1, ZK945.7, Y82E9BR.5, Y48A6C.6, T26G10.1,
lin-44, C17F4.7, nspf-3, pugs-8, T27A1.3, Y48G8AR.2, F07C4.10, F26A1.9, nhj-1, Y39B6A.43, rhr-1, srab-25, T28B8.3, clec-63, nhr-238, cids-1, pas-2, nlp-56, F56H9.6, Y43C5B.3, srw-96, F25B5.6, F22B3.7, fbxb-70, F23F1.6,
M199.8, srm-6, Y6G8.15, F08F3.4, srh-138, flwr-1, K08C9.7, elo-7, F14E5.2, ints-8, nhr-42, moa-2, C43H6.4, cee-1, nssp-20, let-716, nmur-1, ZK666.15, clec-15, K10D3.8, clec-228, F56D2.3, F29A7.6, Y5F2A.3, cyp-34A5,
tdc-1, del-5, sap-140, pfk-1.1, C24H12.7, T20D4.9, dnj-17, C25A11.10, nhr-188, phf-10, ceh-23, ZK666.12, ZK757.2, mek-2, K10B2.4, hars-1, T27C5.10, clec-178, acs-13, T04A8.18, comt-4, C54C8.4, ZK1236.1, F59A6.11, lmd-4

Transcription factor: lim-4 (LIM/homeobox protein lim-4)
